Organism: Homo sapiens
Source: Enrichr library GeneSigDB
Set type: gene signatures transcribed from tables of published papers
Resource: https://pubmed.ncbi.nlm.nih.gov/22110038/

Genes (10):
TCEAL9, AC007050.1, GSTT1, MYL1, PLA2G2A, TDRD9, VMP1, HIC2, FASN, RP5-1187M17.10

Gene set: 15073113-Table6
Study: PMID:15073113
